# pre-mrna binding

Organism: Homo sapiens
Source: Harmonizome dataset GO Molecular Function Annotations
Set type: molecular function
Association: gene-molecular function associations from curated gene annotations
Measurement: association by literature curation

Interacting selectively and non-covalently with pre-messenger RNA (pre-mRNA), an intermediate molecule between DNA and protein that may contain introns and, at least in part, encodes one or more proteins. Introns are removed from pre-mRNA to form a mRNA molecule. (Gene Ontology, GO_0036002)

Genes (14):
PTBP1, RBM22, ERI1, SRSF6, PRPF8, SLU7, ZRSR2, EP300, HNRNPA2B1, DDX5, RBM4, SLBP, SOX9, PER2

Link: http://amigo.geneontology.org/amigo/term/GO:0036002
